G protein-coupled serotonin receptor signaling pathway
Danio rerio, ZFIN single-gene phenotypes, by affected structure or process

The series of molecular signals generated as a consequence of a G protein-coupled serotonin receptor binding to one of its physiological ligands.

Identifier: GO:0098664
Synonyms: G-protein coupled serotonin receptor signaling pathway
Parent terms: is a G protein-coupled receptor signaling pathway
Aspect: biological process

Genes whose perturbation gives this phenotype (1):
- necab2 (N-terminal EF-hand calcium binding protein 2): (increased occurrence) necab2<s4301/s4301> ZDB-PUB-220802-2
